cellular response to cocaine (GO:0071314)
Mus musculus, miEAA, GO Annotations indirect mature

microRNAs (33):
mmu-miR-466m-5p, mmu-miR-1306-5p, mmu-miR-129-5p, mmu-miR-335-3p, mmu-miR-466n-5p, mmu-miR-542-3p, mmu-miR-466d-5p, mmu-miR-297a-5p, mmu-miR-3100-3p, mmu-miR-466j, mmu-miR-669m-5p, mmu-miR-471-3p, mmu-miR-199a-3p, mmu-miR-488-3p, mmu-miR-340-5p, mmu-miR-149-5p, mmu-miR-466k, mmu-miR-297b-5p, mmu-miR-669j, mmu-miR-301b-3p, mmu-miR-547-3p, mmu-miR-7b-5p, mmu-miR-466i-5p, mmu-miR-26a-5p, mmu-miR-466h-5p,
mmu-miR-377-3p, mmu-miR-448-3p, mmu-miR-466l-5p, mmu-miR-181a-5p, mmu-miR-9-5p, mmu-miR-199b-3p, mmu-miR-297c-5p, mmu-miR-669i
